Gene set: Regulation of Cell Cycle (GO:0051726)
Species: Homo sapiens
Database: Enrichr library GO Biological Process 2026
Set type: genes annotated to a Gene Ontology biological process
Resource: http://www.geneontology.org/

Genes (329):
INTS13, NEK6, PKD1, PLK1, UBAC1, RBM38, TSPYL2, ING4, RPS15A, ACTR8, SIRT1, PRKAG1, JADE3, E4F1, TGFB2, KAT14, CDK5, L3MBTL1, CDK11A, PIM1, FBXL12, CEBPA, ADARB1, UCHL5, CDC16,
ABL1, DIABLO, USP44, CDC27, ANAPC15, MRGBP, KHDRBS1, SGF29, ANKK1, PML, TBX3, HMGA2, FOXM1, RUVBL1, MYC, BRD8, PUM1, RBX1, RACK1, KAT7, FGFR2, HPGD, ESX1, THAP5, ACTR5,
ANAPC10, BIRC7, TSC2, CDK7, CDK4, FAP, RB1, JUND, ZBTB49, BAP1, CUL1, LILRB1, SIK1, METTL3, CDKN1B, ASAH2, PPP2R3B, SDCBP, SPATA22, RPRD1B, FASTKD4, BMP2, INO80D, SMIM22, EVI2B,
TRIM32, DLGAP5, MAP2K6, YEATS2, KAT5, PRR11, BIRC3, XIAP, ACTL6A, TADA3, MAEA, BRCA1, CDK5RAP1, CDC23, HCFC1, CDK9, TADA2A, CHEK1, TRNP1, COPS5, RNF112, CYLD, IRF1, BTG4, GADD45A,
USP51, BMP7, RPRM, POU4F1, ANAPC7, JADE1, NBN, INSM1, UHMK1, DSP, CDC20, PTPRK, NFRKB, THAP1, GBF1, KAT2A, CITED2, FZD9, CDKN3, PRKAG3, JUN, PIM3, MEAF6, MCIDAS, SIRT2,
EP400, TGFB1, SUV39H1, TTLL12, BOP1, CKS1B, MYOG, TSC22D2, INSM2, PPP1R9B, CCNL2, CTBP1, TP53, PER2, DMAP1, HTRA2, RNF20, GATA3, LRP6, NUPR2, HSP90AB1, ZNRF4, KIF20B, INO80C, NR4A1,
FZR1, TMEM8B, PRDM11, UHRF2, RUVBL2, MADD, MARK4, HOXC9, YY1, TCF3, TRRAP, PGCKA1, ING5, HIPK2, MSX1, YWHAE, FIGNL1, ZZZ3, WDR12, MDM2, GADD45B, HOXD10, PROX1, TTC28, TARDBP,
SON, SND1, SFRP1, RHEB, TSC1, RHOB, NEK9, FBXW2, ING3, MECOM, PIM2, TGM1, VPS72, CDT1, DAPK3, PPP1R13B, CCPG1, CSNK2A1, RRP8, BTRC, YEATS4, BEX2, RNF123, HNRNPU, ZNF268,
MX2, LIN9, STAT3, EPC2, ZBTB17, C6orf89, RNF167, SIPA1, CDC26, PKD2, BARD1, EIF4G2, NANOS3, PTPRC, CALR, ZPR1, FBXW7, TAF6, PCLAF, CNTD1, INO80E, YY1AP1, MRFAP1L2, RUNX3, JADE2,
SOX9, PRKACA, STK11, CCNL1, IQGAP1, SKP1, CCNF, GRK5, ANAPC5, CKS2, ANAPC1, DAB2IP, SRPK2, CDKN1A, ACTB, GMNN, FYRD1, IFNW1, CDK6, ANAPC13, GADD45G, EPC1, MORF4L1, FBXO5, LEP,
ETS1, DYNLT3, RNF40, NLRP2B, TXLNG, CDK11B, TP53INP1, MEN1, BIN1, CREB3, PPP1R15A, MAGEA4, RCC1, PHACTR4, TP53BP2, TFPT, RASSF1, ZNF703, BMP4, INHA, PES1, PLAGL1, AKT2, MCRS1, IPO5,
MAPK12, CDK2, MBTD1, ANAPC4, TGFBR1, ANAPC11, CSNK2A3, ALOX15B, CDKN2A, DCUN1D3, FOXE3, RIPOR2, ANAPC2, HRAS, NUDT6, TENT5B, GPER1, ANKRD17, JUNB, AFAP1L2, PRCC, PPM1G, DTL, NF2, BIRC2,
DR1, INO80B, IPO7, BMAL1, NUPR1, PRKAG2, RARA, WDR5, HBP1, CDK5RAP3, MBIP, OVOL2, TP73, NOP53, ATM, RPS6KA2, INO80, PPM1A, TRIM21, BRD7, ANAPC16, PTK6, NEK7, RAD23A, TP53I13,
KAT2B, SCAND3, MORF4L2, MASTL
